Organism: Xenopus laevis
Source: Gene Ontology annotations
Aspect: biological process
Evidence codes: IEA electronic annotation; ISS sequence or structural similarity

Genes annotated directly (1):
- exo1.S (exonuclease 1 S homeolog): acts upstream of or within, ISS

Genes annotated directly: acts upstream of or within, IEA (28):
nsmce4a.S, recql5.L, pif1.L, rad52.S, lig4.L, xrcc5.L, rpa1.L, rpa2.S, nsmce4a.L, rdm1.L, dhx36.S, lig1.L, brca2.L, rag2.S, rpa3.S, blm.L, slx1a.L, blm.S, wrn.L, exd2.S, rtel1.L, lig3.L, recql.L, xrcc4.L, ercc1.L,
rpa3.L, rpa2.L, exd2.L

Further genes annotated to more specific terms (39):
- rnf212b.L (ring finger protein 212B L homeolog)
- pgbd5.S (piggyBac transposable element derived 5 S homeolog)
- trip13.L (thyroid hormone receptor interactor 13 L homeolog)
- sanbr.L (SANT and BTB domain regulator of CSR L homeolog)
- fancm.L (FA complementation group M L homeolog)
- samhd1.L (SAM domain and HD domain 1 L homeolog)
- rnf8.S (ring finger protein 8, E3 ubiquitin protein ligase S homeolog)
- cenps.L (centromere protein S L homeolog)
- rag1.L
- nabp2.S (nucleic acid binding protein 2 S homeolog)
- ercc4.L (excision repair cross-complementation group 4 L homeolog)
- mre11.L (MRE11 homolog, double strand break repair nuclease L homeolog)
- pgbd5.L (piggyBac transposable element derived 5 L homeolog)
- mus81.L (MUS81 structure-specific endonuclease subunit L homeolog)
- rnf138.S (ring finger protein 138 S homeolog)
- smc5.S (structural maintenance of chromosomes 5 S homeolog)
- mcm9.L
- shoc1.L (shortage in chiasmata 1 L homeolog)
- fignl1.L (fidgetin-like 1 L homeolog)
- rad51.S (RAD51 recombinase S homeolog)
- zfyve26.L (zinc finger FYVE-type containing 26 L homeolog)
- nbn.L (nibrin L homeolog)
- ccnb1ip1.L (cyclin B1 interacting protein 1, E3 ubiquitin protein ligase L homeolog)
- sfr1.L
- atm.L (ATM serine/threonine kinase L homeolog)
- nabp2.L (nucleic acid binding protein 2 L homeolog)
- mcm8.L
- mms22l.L (MMS22 like, DNA repair protein L homeolog)
- rad51.L (RAD51 recombinase L homeolog)
- batf.L (basic leucine zipper transcription factor, ATF-like L homeolog)
- smc6.L (structural maintenance of chromosomes 6, gene 1 L homeolog)
- topbp1.L (DNA topoisomerase II binding protein 1 L homeolog)
- mbtd1.L (mbt domain containing 1 L homeolog)
- rag1.S
- palb2.L (partner and localizer of BRCA2 L homeolog)
- rnf8.L (ring finger protein 8, E3 ubiquitin protein ligase L homeolog)
- nsmce2.L (NSE2 (MMS21) homolog, SMC5-SMC6 complex SUMO ligasee L homeolog)
- dmc1.L (DNA meiotic recombinase 1 L homeolog)
- rnf168.L (ring finger protein 168, E3 ubiquitin protein ligase L homeolog)

GO term: DNA recombination
Any process in which a new genotype is formed by reassortment of genes resulting in gene combinations different from those that were present in the parents. In eukaryotes genetic recombination can occur by chromosome assortment, intrachromosomal recombination, or nonreciprocal interchromosomal recombination. Interchromosomal recombination occurs by crossing over. In bacteria it may occur by genetic transformation, conjugation, transduction, or F-duction.
Identifier: GO:0006310
Parent terms: is a DNA metabolic process
Child terms with annotated genes: recombinational repair (24); mitotic recombination (3); DNA transposition (2); somatic cell DNA recombination (9); homologous recombination (8)
